Disease: retinitis pigmentosa 79
Species: Homo sapiens
Database: Rat Genome Database disease ontology annotations
Description: A retinitis pigmentosa that has material basis in heterozygous mutation in the HK1 gene on chromosome 10q22.
Identifier: DOID:0061108
Synonyms: RP79
Parent terms: is a autosomal dominant disease; is a retinitis pigmentosa
Evidence codes: IAGP association of genotype and phenotype

Genes annotated directly (1):
- HK1 (hexokinase 1): IAGP from ClinVar; IAGP from OMIM; IAGP from ClinVar PMID:25190649; 1 more
